Organism: Xenopus tropicalis
Source: Alliance of Genome Resources disease annotations
Evidence codes: IEA electronic annotation

Associated genes (2):
- slc25a4 (solute carrier family 25 member 4): implicated via orthology, IEA based on PET9 (Sce), SLC25A4 (Hsa)
- slc25a5 (solute carrier family 25 member 5): implicated via orthology, IEA based on PET9 (Sce)

Disease: autosomal dominant progressive external ophthalmoplegia with mitochondrial DNA deletions 2
A chronic progressive external ophthalmoplegia that has material basis in heterozygous mutation in the SLC25A4 gene on chromosome 4q35.1.
Identifier: DOID:0111517
Synonyms: PEOA2; progressive external ophthalmoplegia, autosomal dominant 2
Parent terms: is a autosomal dominant disease; is a chronic progressive external ophthalmoplegia
